Organism: Homo sapiens
Source: Human Phenotype Ontology gene annotations

Genes with this phenotype in their diseases (1):
- ABCG2 (ATP binding cassette subfamily G member 2 (JR blood group)): gout (OMIM:138900)

Phenotype: Urate tophus
Intradermal urate crystal deposits appeared as small, superficial, pustule-like, whitish lesions. The lesions may be the focus of inflammatory episodes with increasing pain, swelling, and erythema of the intradermal tophi.
Identifier: HP:0033073
Synonyms: Urate tophi
Parent terms: is a Regional abnormality of skin
